Set: RO82-W-1
Species: Homo sapiens
Database: Harmonizome dataset GDSC Cell Line Gene Expression Profiles
Set type: cell line
Association: gene-cell line associations by differential expression of gene across cell lines
Measurement: gene expression by microarray

High expression (197):
SOCS5, DAPK3, CRIPT, CHIC2, KRT33B, MCFD2, PSG4, NPRL2, ZFPL1, GPR176, PSG3, SEC22B, KRT33A, SNAPC1, KRT34, TRIM23, ARF4, TMEM123, PSG1, ARFGAP3, PSG2, CALM2, PSG7, DNAJB4, SEC24D,
PGM3, DCAF10, TBC1D15, FOLR3, BIRC2, MKRN2, FAM8A1, PPARA, MAP4K5, GOSR2, YAP1, NDEL1, BNIP3L, FASTKD5, KLHDC2, PSG6, PSG5, RHOQ, FBXL5, ZHX3, ZNF550, MBIP, ABHD5, CAPN7, IFT20,
CREB3, SUCLG2, RASA2, FGF2, YIPF5, GOLGA4, DYRK4, WHR1, AK5, KDELR3, RHCE, ZNF665, PSG9, SNPH, GOLGA3, HERC4, NEDD4L, DNAJA1, UTP6, TWF1, EVI5, KCNH4, SCG5, ITCH, DRG1,
NOL7, CHMP5, TCF21, CDK5RAP1, ENTPD4, TUBGCP5, LOX, RHD, OSBPL2, MAGEH1, CCIN, COL8A1, NRBF2, SPCS3, THSD4, OSBP, BET1, KISS1, DNAJC24, SRP54, UBA6, ZNF133, LRRC2, PAWR, PDE4DIP,
FGF5, SEC13, CYB561D2, PDCD1LG2, KDELR2, ENTPD7, CDH4, ARCN1, SMAD4, CENPQ, ARFGAP1, TM9SF4, ZNF230, KCTD5, SEC23A, SRPRA, NTF3, ARIH1, SERINC3, ARHGEF10, MME, MIA3, GYS2, MICA, ZNF222,
ANP32CP, CLCA3P, LIN37, ZNF614, CNGA3, OXNAD1, CSNK1E, EFNA2, KRT32, DPM1, FOXD1, HAPLN1, PPP2CB, TXNDC5, INSIG2, IER3IP1, PDHX, GPN3, LMAN1, ADAMTS5, RRAS2, NXT1, ANKHD1, APPL1, GPR22,
CDR2, CSNK2A1, ACOT8, GPR31, EPAS1, DELEC1, OXTR, GCM1, MT1M, ZKSCAN8, NDUFA6, EFL1, KRT3, HAUS7, PROP1, PHYH, TNFRSF10D, CHRDL1, WDR37, ATG3, ABL2, POLI, RNF114, LAMA1, LORICRIN,
SSR3, SPAG4, DNASE1L1, BACH1, SIM1, TNKS, DEPTOR, SEC22A, CDH13, ANO10, LIMA1, GSDMB, CHMP2B, DERL1, TREH, PIGL, GOLGA5, RCN3, TMEM158, RINT1, MLF1, PPP3CC

Low expression (239):
ZNF33B, LCMT2, DNAJC17, ZNF592, SETDB1, KMT5B, F8A1, PTPN9, MAZ, DEDD, GMIP, THG1L, FBXL14, UTP14A, SUV39H1, LONRF3, TRIM66, ING3, CLCN2, ARR3, UFC1, CHD1L, MAT2A, ZNF189, LBR,
RAB11B, DIAPH1, SCMH1, INTS5, ZNF107, MLST8, SREK1, ZNF552, F8, U2SURP, PPCDC, MTG1, GTF3C2, E2F6, CHRNA5, MRTFB, SMARCC2, WDR77, DNAJB12, SON, SRGAP2, FIBP, HEATR3, DROSHA, NRG2,
ANP32B, MUTYH, MAST3, TMC7, TMEM80, AGO1, DDX6, DMAC2L, ANP32E, GSS, DMXL1, FBXO46, SH3BP2, DLEU2, HSD17B10, TMEM92, MRPL57, ASB7, ESYT1, AGL, SAA4, ALPG, LRRC8B, ZNF124, PTPN6,
ACTB, ADAP1, ZDHHC13, FASTKD3, ADSS2, DLEU1, TIMM10, NONO, HNRNPU, PPP6R3, HNRNPK, RFPL2, TARBP2, CS, HNRNPL, NUDT15, MSH3, GSTZ1, NDUFS2, GFOD3P, XRCC1, CORT, SF1, CADM4, NDUFB1,
RASSF2, MRPL23, ZNF236, ENSA, SFT2D2, NOSIP, FANCF, SLTM, MEN1, PSMD4, KARS1, FPGS, GTF3A, SARS2, MED1, ZNF16, FBXO9, LRBA, NDRG2, SLC8B1, CASZ1, HMGB1, NADK, EXOSC2, BLM,
TRIM33, SLC39A1, KCNN1, ATP2A2, SNRNP35, CBX5, SRSF3, SLC4A2, SMARCD2, LRP5, ACADM, FYB1, ABCD1, ADAR, CD53, HAO2, PRRC2C, CD79B, RNASEH2B, ZNF280D, TCN1, NUBP2, TFDP1, RPP40, GFOD2,
TCIRG1, ARFGAP2, PRR7, ADAMTS20, H1-4, RFX2, PFAS, TOE1, SP3, RPP25, APIP, RPS28, COX15, TAF5L, MRM2, PIK3R3, EIF4EBP2, SMG7, NDUFS6, APH1A, MINDY1, HDAC3, EXOSC1, NHLRC2, TCL6,
R3HDM1, DBI, RBM15B, SPHK2, KDM4A, MGAT4A, ITGA10, GPC3, LMNB1, PMS2P1, IGHMBP2, OR7E47P, STRADA, SLC35E3, RAP1GAP, PRRG4, RBM14, FAM50B, SNCG, PDE8B, F5, WARS2, FKRP, UBE4B, TIPIN,
GARNL3, PDSS1, ESRRA, ATP5PO, IQSEC2, TRPM1, APEX1, DENR, NEMF, NUDT1, PXMP2, LLGL2, PLSCR2, DOLK, ZNF8, PSPH, DCTPP1, STAT5A, TCF25, PGAP3, HPS1, TBCA, ICE2, MSRB1, NFYC,
FBXW4P1, EGR2, SEMG2, AHSA2P, NSUN5P2, UPF3A, CLMN, PPP1R14D, KALRN, PIK3R1, RIN1, ERMAP, ZNF638, DBNDD1
